Organism: Rattus norvegicus
Source: Rat Genome Database disease ontology annotations
Evidence codes: ISO sequence orthology

Genes annotated directly (1):
- Sipa1l3 (signal-induced proliferation-associated 1 like 3): ISO from OMIM; ISO from ClinVar PMID:25741868

Disease: cataract 45
A cataract that has material basis in homozygous mutation in the SIPA1L3 gene on chromosome 19q13.
Identifier: DOID:0110262
Synonyms: CTRCT45
Parent terms: is a autosomal recessive disease; is a cataract
